regulation of mitochondrion organization
Mus musculus, Gene Ontology annotations

Any process that modulates the frequency, rate or extent of a process involved in the formation, arrangement of constituent parts, or disassembly of a mitochondrion.

Identifier: GO:0010821
Synonyms: regulation of mitochondrion organisation
Parent terms: is a regulation of organelle organization
Regulates: regulates mitochondrion organization
Child terms with annotated genes: regulation of mitochondrial fusion (18); regulation of mitochondrial fission (38); regulation of release of cytochrome c from mitochondria (49); regulation of mitochondrial outer membrane permeabilization involved in apoptotic signaling pathway (22); positive regulation of mitochondrial DNA metabolic process (3); regulation of cristae formation (4)
Aspect: biological process
Evidence codes: IBA biological aspect of ancestor; IDA direct assay; IEA electronic annotation; IMP mutant phenotype; ISO sequence orthology; ISS sequence or structural similarity

Genes annotated directly (12):
- Opa1 (OPA1, mitochondrial dynamin like GTPase): involved in, IEA
- Ep300 (E1A binding protein p300): involved in, IMP PMID:25200183
- Rap1gds1 (RAP1, GTP-GDP dissociation stimulator 1): involved in, ISO
- Mgarp (mitochondria localized glutamic acid rich protein): involved in, IMP PMID:24323429
- 2610042L04Rik (RIKEN cDNA 2610042L04 gene): acts upstream of or within, IDA PMID:23986251
- Sirt7 (sirtuin 7): involved in, IMP PMID:25200183; IEA; ISO
- Pisd (phosphatidylserine decarboxylase): involved in, ISS; ISO
- Pde2a (phosphodiesterase 2A, cGMP-stimulated): involved in, IMP PMID:28463107; IBA; ISO; IEA
- Atp13a2 (ATPase type 13A2): involved in, IMP PMID:22198378; IBA; ISO; IEA
- Rhot1 (ras homolog family member T1): involved in, ISO
- Hdac6 (histone deacetylase 6): involved in, ISO
- Dnm1l (dynamin 1-like): involved in, IMP (occurs in cardiac muscle cell) PMID:20585624; IEA

Genes annotated directly: involved in, IEA; ISO (7):
Vps35 Stox1 Akt3 Mul1 Parl Tmx2 Pink1

Genes annotated directly: involved in, ISS; IEA; ISO (5):
- Golph3 (golgi phosphoprotein 3)
- Mief2 (mitochondrial elongation factor 2)
- Prkn (parkin RBR E3 ubiquitin protein ligase)
- Prmt6 (protein arginine N-methyltransferase 6)
- Slc30a9 (solute carrier family 30 (zinc transporter), member 9)

Further genes annotated to more specific terms (108):
4930550C14Rik, Acaa2, Adck1, Akt1, Arrb2, Atp5if1, Aurka, Bad, Bak1, Bax, Bbc3, Bcl2l1, Bcl2l11, Bcl2l2, Bid, Bik, Bmf, Bnip3, Bok, Casp6, Ckmt1, Cyrib, Dcn, Ddhd1, Ddhd2,
Dhodh, Endog, Fam162a, Fas, Fis1, Fxn, Fzd9, Gclc, Ghitm, Gper1, Gpx1, Gsk3a, Gsk3b, Gzmk, Hgf, Higd1a, Hip1r, Hrk, Hspa1a, Huwe1, Ier3, Igf1, Igtp, Inf2, Irgm1,
Irgm2, Kdr, Lmna, Lrrk2, Mapt, Marchf5, Mcu, Mff, Mfn1, Mfn2, Micu1, Mief1, Mir539, Miso1, Mllt11, Mmp9, Moap1, Mpv17l, Msto1, Mtch2, Mtfp1, Mtnap1, Myo19, Nol3, Oma1,
Pgam5, Pla2g6, Plaur, Pld6, Plscr3, Pmaip1, Pparg, Ppargc1a, Ppif, Prelid1, Prkaa1, Prkaa2, Psmd10, Pycard, Rala, Ralbp1, Siva1, Slc25a5, Slc35f6, Spire1, Ssbp1, Stat2, Tfrc, Tmem102, Tmem135,
Tmem14a, Tnfsf10, Triap1, Trp53, Vat1, Wdr35, Yme1l1, Zfp13
